POSTN (Homo sapiens): relations recorded in MSigDB transcription factor motif sets

POSTN has its expression controlled by MAZ; MSX1; NF1.